# Dectin-1 mediated noncanonical NF-kB signaling

Organism: Rattus norvegicus
Source: Reactome, Enrichment Map gene sets
Note: members projected from human orthologs

Genes (46):
Ubb, Psma2, Psmc2, Psmb7, Psma7, Ubbl1, Btrc, Psmb1, Psmd1, Nfkb2, Relb, Chuk, Psmb6l1, Psma1, Psmb4, Psma4, Psmd13, Psma3, Psmc1, Psmc5, Skp1, Psmc4, Psmd8, Psma5, Ubc,
Uba3, Fbxw11, Psmb2, Psma6, Psmd3, Psmd11, Map3k14, Ube2m, Psmd12, Cul1, Psmd6, Psmc3, Psmc6, Psmd14, Psmb3, Psmb6, Psmd2, Rps27a, Psmb5, Psmd7, Adrm1

Identifier: R-RNO-5607761.1
